# ear development

Organism: Sus scrofa
Source: Gene Ontology annotations
Aspect: biological process
Evidence codes: IEA electronic annotation

The process whose specific outcome is the progression of the ear over time, from its formation to the mature structure. The ear is the sense organ in vertebrates that is specialized for the detection of sound, and the maintenance of balance. Includes the outer ear and middle ear, which collect and transmit sound waves; and the inner ear, which contains the organs of balance and (except in fish) hearing. Also includes the pinna, the visible part of the outer ear, present in some mammals.

Genes annotated directly: involved in, IEA (4):
GATA3 ECE1 HMX3 STRA6

Further genes annotated to more specific terms (53):
TTC39C, TIFAB, EPHA4, JAG1, OSR1, LOC100515559, ADAM10, LRIG3, GABRB3, LOC106505595, OTOP1, IFT88, EPHB2, MYO6, POU3F4, GSC, NEUROG1, GABRA5, LRIG1, PTPN11, KCNQ1, CLRN2, OTOL1, PLS1, HOXA1,
EDNRA, MSX1, GJB2, SOD1, WHRN, NIPBL, ROR1, MYO3B, PAFAH1B1, NEUROD1, EYA4, ATP2B2, SLC4A7, CHD7, NECTIN1, TSKU, JAG2, EYA1, SPARC, SOBP, PCDH15, SLC44A4, OC90, PI4KB, SOX9,
STOX1, LHX3, SOX14

Identifier: GO:0043583
Synonyms: hearing organ development
Parent terms: is a sensory organ development
Child terms with annotated genes: ear morphogenesis (28); inner ear development (49)
